# Cystosarcoma phyllodes

Organism: Homo sapiens
Source: Enrichr library Rare Diseases GeneRIF ARCHS4 Predictions
Set type: genes associated with a disease
Resource: https://www.ncbi.nlm.nih.gov/gene/about-generif

Genes (200):
COL16A1, CRIM1, TRIO, PDIA3, CKAP4, SMTN, COL12A1, PIEZO1, GIPC1, GNG12, CTNNA1, SUPT6H, TPM4, MRC2, ZDHHC5, PLCB3, CDC42BPB, EXT2, NIBAN2, COL5A2, TSPAN9, BMP1, LAMC1, ADAM15, SEC61A1,
TMEM63B, LOXL1, MYO1B, SLC12A4, IPO7, MGAT4B, PARVA, MYO1C, EPAS1, PDIA4, UBE3C, ECE1, PLXNA1, RAB11FIP5, SERPINH1, LRP1, IGFBP4, TAOK2, ERF, STC2, KDELR2, SH3PXD2A, ARHGAP35, COPG1, CLIC4,
PTK7, CAPN2, FRMD6, COL4A2, CDC42EP1, SURF4, GANAB, SDF4, NID1, CD151, SCARF2, LAMB1, EXT1, COL6A2, PCDHGB5, BLTP2, FLNB, PLXNB2, COL6A3, CAPNS1, GPR107, ADAMTS2, HUWE1, TIMP2, ZC3H7B,
CEP170B, MARVELD1, LASP1, GBF1, ARHGEF17, NACC1, TEAD1, APP, P4HB, GALNT2, EIF4G1, GCN1, INTS1, PRRC2A, MPRIP, FKBP10, TM9SF3, CLTC, EMILIN1, POFUT2, KIRREL1, HEG1, MLEC, CAVIN1, CLMP,
LMNA, YAP1, SLC39A7, MAP4, KANK2, DAG1, SH3BP4, LIMA1, ADAM9, SELENON, NCOR2, RARG, TRAM2, GAS6, TBC1D9B, PLOD1, FAM120A, NFE2L1, BCAR1, OSMR, CALU, MYH9, GPC1, CTNND1, NOMO1,
TMEM214, KDM5C, CALR, CANX, SLC4A2, LTBP2, FN1, EVC, SNX33, AKT1, SEC16A, DDR2, CENPB, RHBDF1, SH3PXD2B, PTPRK, DVL3, EHD2, CHPF2, WDR1, MYO1D, ITGB5, ERGIC1, PKM, ABL1,
SHC1, SLC7A1, PLOD3, FSTL1, UPF1, CNOT12, ACTN1, CCND1, MMP2, CAV1, COL6A1, RAD23B, DOCK1, CRTAP, MMP14, RRBP1, LAMB2, ADGRA2, NDST1, COL1A1, LOXL2, LRRC59, CDH11, FKBP9, SYDE1,
HDLBP, PDGFRB, ITGB1, FLNA, MYOF, CHPF, FBN1, EFEMP2, KIF1C, IRS1, ANKRD52, ACTN4, POFUT1, PCOLCE, PXDN, ADCY6, GTF3C1, BCL9L, CD248, MOGS, INPPL1, CALD1, MXRA8, VASN, COL5A1
